Transcription factor: IKZF1 (IKAROS family zinc finger 1) (part 2 of 4)
Species: Homo sapiens
Database: TFLink, small- and large-scale evidence

Targets, continued:
EEF1AKMT4, EEF1AKMT4-ECE2, EEF1B2, EEF1D, EEF1G, EEF2, EEF2K, EEF2KMT, EEFSEC, EEIG1, EEIG2, EEPD1, EFCAB10, EFCAB11, EFCAB12, EFCAB13, EFCAB14, EFCAB5, EFCAB6, EFCAB7, EFEMP2, EFHB, EFHC1, EFHC2, EFHD1,
EFL1, EFNA1, EFNA3, EFNA4, EFNA5, EFNB1, EFR3A, EFR3B, EFTUD2, EGF, EGFL7, EGFLAM, EGLN1, EGLN2, EGLN3, EGR1, EGR3, EHBP1, EHBP1L1, EHD1, EHD3, EHD4, EHF, EHHADH, EHMT1,
EHMT2, EI24, EID1, EID2, EID2B, EIF1, EIF1AD, EIF1B, EIF2A, EIF2AK1, EIF2AK2, EIF2AK3, EIF2AK4, EIF2B3, EIF2B4, EIF2B5, EIF2D, EIF2S1, EIF2S2, EIF2S3, EIF3A, EIF3D, EIF3E, EIF3F, EIF3G,
EIF3H, EIF3I, EIF3J, EIF3K, EIF3L, EIF4A1, EIF4A2, EIF4A3, EIF4B, EIF4E, EIF4E1B, EIF4E2, EIF4E3, EIF4EBP1, EIF4EBP2, EIF4EBP3, EIF4ENIF1, EIF4G1, EIF4G2, EIF4G3, EIF4H, EIF5, EIF5B, EIF6, EIPR1,
ELAC1, ELAC2, ELANE, ELAPOR1, ELAPOR2, ELAVL1, ELF1, ELF2, ELF3, ELF4, ELF5, ELK1, ELK3, ELK4, ELL2, ELL3, ELMO1, ELMO2, ELMO3, ELMOD2, ELMOD3, ELN, ELOA, ELOB, ELOC,
ELOF1, ELOVL1, ELOVL3, ELOVL5, ELOVL6, ELOVL7, ELP1, ELP2, ELP3, ELP5, ELP6, EMB, EMC1, EMC10, EMC2, EMC3, EMC4, EMC6, EMC7, EMC9, EMD, EME1, EME2, EMG1, EMILIN1,
EMILIN2, EML1, EML2, EML3, EML5, EML6, EMP1, EMP2, EMP3, EMSY, EMX1, EN1, ENAH, ENC1, ENDOD1, ENDOG, ENDOU, ENDOV, ENG, ENHO, ENKD1, ENKUR, ENO1, ENO2, ENO3,
ENO4, ENOPH1, ENOX2, ENPP1, ENPP2, ENPP3, ENSA, ENTPD1, ENTPD4, ENTPD5, ENTPD6, ENTPD7, ENTPD8, ENTR1, ENTREP2, ENTREP3, ENY2, EOGT, EOLA1, EOLA2, EP300, EP400, EP400P1, EPAS1, EPB41,
EPB41L1, EPB41L2, EPB41L3, EPB41L4A, EPB41L4B, EPB42, EPC1, EPC2, EPCAM, EPDR1, EPHA1, EPHA10, EPHA4, EPHB1, EPHB4, EPHB6, EPHX1, EPHX2, EPHX3, EPM2A, EPM2AIP1, EPN1, EPN2, EPOP, EPOR,
EPRS1, EPS15, EPS15L1, EPS8L1, EPS8L2, EPSTI1, EPX, ERAL1, ERAP1, ERAP2, ERBB2, ERBB3, ERBIN, ERC1, ERCC1, ERCC4, ERCC5, ERCC6, ERCC6L, ERCC6L2, ERCC8, EREG, ERF, ERFE, ERFL,
ERG, ERG28, ERGIC1, ERGIC2, ERGIC3, ERH, ERI1, ERI2, ERICH3, ERICH5, ERICH6, ERLEC1, ERLIN1, ERLN, ERMAP, ERMN, ERMP1, ERN1, ERO1A, ERO1B, ERP29, ERP44, ERV3-1, ERVFRD-1, ERVK3-1,
ESAM, ESCO1, ESCO2, ESD, ESF1, ESPL1, ESPN, ESPNL, ESR2, ESRP1, ESRP2, ESRRA, ESS2, ESYT1, ESYT2, ESYT3, ETDC, ETF1, ETFA, ETFB, ETFBKMT, ETFDH, ETFRF1, ETNK1, ETNPPL,
ETS2, ETV1, ETV2, ETV3, ETV3L, ETV4, ETV5, ETV6, ETV7, EVA1C, EVC, EVI2A, EVI2B, EVI5, EVI5L, EVL, EVPL, EVPLL, EWSR1, EXD1, EXD2, EXD3, EXO1, EXOC1, EXOC1L,
EXOC2, EXOC3, EXOC3L1, EXOC3L2, EXOC3L4, EXOC4, EXOC5, EXOC6B, EXOC7, EXOC8, EXOG, EXOSC1, EXOSC10, EXOSC3, EXOSC4, EXOSC5, EXOSC6, EXOSC7, EXOSC8, EXOSC9, EXPH5, EXT1, EXT2, EXTL1, EXTL2,
EXTL3, EYA1, EYA2, EYA3, EZH1, EZR, F11R, F12, F13A1, F2R, F2RL1, F2RL2, F2RL3, F3, F5, F8, FA2H, FAABTP, FAAH2, FAAP100, FAAP20, FAAP24, FABP6, FADS1, FADS2,
FADS3, FAF1, FAF2, FAH, FAHD1, FAHD2B, FAM107B, FAM110A, FAM110B, FAM111A, FAM111B, FAM114A1, FAM114A2, FAM117A, FAM117B, FAM120A, FAM120AOS, FAM120B, FAM120C, FAM124A, FAM124B, FAM131A, FAM131C, FAM133B, FAM13A,
FAM13B, FAM149A, FAM149B1, FAM151B, FAM156A, FAM162A, FAM167A, FAM167B, FAM168A, FAM168B, FAM169A, FAM171A2, FAM171B, FAM174B, FAM174C, FAM177A1, FAM177B, FAM178B, FAM185A, FAM187A, FAM193A, FAM193B, FAM199X, FAM204A, FAM20B,
FAM216A, FAM217B, FAM219A, FAM219B, FAM221B, FAM222A, FAM222B, FAM227A, FAM227B, FAM228A, FAM228B, FAM229B, FAM234A, FAM234B, FAM241B, FAM24B, FAM32A, FAM3A, FAM3C, FAM43A, FAM43B, FAM47E, FAM53A, FAM53B, FAM53C,
FAM76A, FAM76B, FAM78A, FAM78B, FAM81A, FAM81B, FAM86B1, FAM86C1P, FAM89A, FAM89B, FAM8A1, FAM91A1, FAM9B, FAM9C, FAN1, FANCA, FANCB, FANCC, FANCD2, FANCE, FANCG, FANCI, FANCL, FANCM, FANK1,
FAR2, FARP2, FARS2, FARSA, FAS, FASN, FASTK, FASTKD1, FASTKD3, FASTKD4, FASTKD5, FAT1, FAT2, FAU, FAXC, FAXDC2, FBF1, FBH1, FBL, FBLIM1, FBLN2, FBLN7, FBN1, FBN2, FBN3,
FBP1, FBRS, FBRSL1, FBXL12, FBXL13, FBXL14, FBXL15, FBXL16, FBXL18, FBXL19, FBXL20, FBXL22, FBXL3, FBXL4, FBXL5, FBXL6, FBXL8, FBXL9P, FBXO10, FBXO11, FBXO15, FBXO16, FBXO17, FBXO22, FBXO24,
FBXO25, FBXO27, FBXO28, FBXO3, FBXO30, FBXO31, FBXO33, FBXO34, FBXO36, FBXO38, FBXO4, FBXO40, FBXO41, FBXO42, FBXO43, FBXO44, FBXO45, FBXO46, FBXO48, FBXO5, FBXO6, FBXO7, FBXO8, FBXO9, FBXW11,
FBXW2, FBXW5, FBXW7, FBXW8, FBXW9, FCER2, FCF1, FCGR1A, FCGR1BP, FCGR2A, FCGR3A, FCGR3B, FCGRT, FCHO1, FCHO2, FCHSD1, FCHSD2, FCMR, FCRL2, FCRL3, FCRL4, FCRL6, FCRLA, FCRLB, FCSK,
FDPS, FDX1, FDX2, FDXACB1, FDXR, FECH, FEM1A, FEM1B, FEM1C, FEN1, FER, FER1L5, FERMT1, FERMT2, FERMT3, FERRY3, FES, FETUB, FEV, FEZ1, FEZ2, FEZF1, FFAR1, FFAR2, FGD1,
FGD2, FGD3, FGD4, FGD5, FGD6, FGF11, FGF13, FGF16, FGF18, FGF2, FGF21, FGF5, FGF9, FGFBP1, FGFBP2, FGFBP3, FGFR1OP2, FGFR2, FGFR4, FGFRL1, FGG, FGGY, FGL1, FGL2, FGR,
FH, FHAD1, FHDC1, FHIP1A, FHIP1B, FHIP2A, FHIP2B, FHIT, FHL3, FHOD1, FHOD3, FIBCD1, FIBP, FICD, FIG4, FIGNL2, FILIP1, FILIP1L, FIMP1, FIP1L1, FIRRM, FIS1, FITM2, FIZ1, FJX1,
FKBP10, FKBP11, FKBP14, FKBP15, FKBP1A, FKBP1B, FKBP2, FKBP3, FKBP4, FKBP5, FKBP7, FKBP8, FKBP9, FKBPL, FKRP, FKSG49, FKSG62, FKTN, FLACC1, FLAD1, FLCN, FLI1, FLII, FLNA, FLNB,
FLNC, FLOT1, FLT3, FLT3LG, FLVCR1, FLVCR2, FLYWCH1, FLYWCH2, FMC1, FMN1, FMNL1, FMO1, FMO4, FMO5, FMR1, FN1, FN3K, FNBP1, FNBP1L, FNBP4, FNDC1, FNDC10, FNDC11, FNDC3A, FNDC3B,
FNDC4, FNDC7, FNIP1, FNIP2, FNTA, FNTB, FOCAD, FOLH1, FOLR1, FOLR2, FOLR3, FOS, FOSB, FOSL1, FOSL2, FOXA1, FOXA2, FOXA3, FOXC1, FOXD1, FOXG1, FOXJ1, FOXJ2, FOXJ3, FOXK1,
FOXK2, FOXL1, FOXM1, FOXN2, FOXN3, FOXO1, FOXO3, FOXO4, FOXO6, FOXP1, FOXP2, FOXP4, FOXRED1, FOXRED2, FOXS1, FPGS, FPGT, FPR1, FPR3, FRA10AC1, FRAS1, FRAT1, FRAT2, FRMD3, FRMD4A,
FRMD4B, FRMD6, FRMD7, FRMD8, FRRS1, FRS2, FRS3, FRY, FRYL, FSAF1, FSBP, FSCN1, FSCN2, FSCN3, FSD1, FSD1L, FSD2, FSIP1, FST, FSTL3, FTCDNL1, FTH1, FTL, FTO, FTSJ1,
FTSJ3, FUBP1, FUBP3, FUCA1, FUCA2, FUNDC1, FUNDC2, FURIN, FUS, FUT1, FUT2, FUT4, FUT5, FUT6, FUT8, FUZ, FXN, FXR1, FXR2, FXYD2, FXYD3, FXYD5, FXYD6, FXYD7, FYB1,
FYCO1, FYN, FYRD1, FYTTD1, FZD1, FZD2, FZD3, FZD4, FZD5, FZD6, FZD7, FZD8, FZD9, FZR1, G0S2, G2E3, G3BP1, G3BP2, G6PC3, G6PD, GAA, GAB1, GAB2, GAB3, GABARAP,
GABARAPL1, GABBR1, GABBR2, GABPA, GABPB1, GABPB2, GABRA5, GABRB3, GABRE, GAD1, GADD45A, GADD45B, GADD45G, GAL3ST1, GAL3ST3, GAL3ST4, GALC, GALE, GALK1, GALK2, GALM, GALNT1, GALNT12, GALNT14, GALNT18,
GALNT3, GALNT4, GALNT5, GALNT6, GALNT7, GALNT8, GALNT9, GALP, GALT, GAN, GANC, GAPDH, GAPVD1, GAR1, GAREM1, GAREM2, GARIN1B, GARIN2, GARIN5A, GARNL3, GARRE1, GARS1, GART, GAS2, GAS2L1,
GAS2L3, GAS6, GAS7, GASK1A, GATA1, GATA2, GATA3, GATA4, GATA5, GATAD1, GATAD2A, GATAD2B, GATB, GATC, GATD1, GATD3B, GBA1, GBA2, GBE1, GBF1, GBGT1, GBP1, GBP2, GBP3, GBP4,
GBP6, GCA, GCAT, GCC2, GCDH, GCHFR, GCK, GCKR, GCLC, GCLM, GCN1, GCNA, GCNT1, GCNT2, GCSAM, GCSH, GDA, GDAP1, GDAP2, GDE1, GDF11, GDF15, GDF2, GDF3, GDF5,
GDF6, GDF9, GDI1, GDI2, GDPD1, GDPD2, GDPD4, GDPD5, GDPGP1, GEM, GEMIN6, GEMIN7, GEMIN8, GEN1, GET1, GET3, GET4, GFAP, GFER, GFI1, GFI1B, GFM1, GFM2, GFOD1, GFOD2,
GFPT1, GFPT2, GFRA2, GFRA3, GFUS, GFY, GGA1, GGA2, GGACT, GGCT, GGCX, GGH, GGNBP2, GGPS1, GGT1, GGT7, GH1, GHDC, GHR, GHRH, GHRHR, GHRL, GID4, GID8, GIGYF1,
GIGYF2, GIMAP1, GIMAP1-GIMAP5, GIMAP2, GIMAP6, GIMAP8, GIN1, GINM1, GINS1, GINS2, GINS3, GINS4, GIPC1, GIPC2, GIPC3, GIPR, GIT1, GIT2, GJA1, GJB1, GJC3, GJD4, GK, GK5, GKAP1,
GLA, GLB1, GLB1L3, GLCCI1, GLCE, GLDC, GLDN, GLE1, GLG1, GLI1, GLI3, GLI4, GLIPR1, GLIPR1L1, GLIPR1L2, GLIPR2, GLIS1, GLIS2, GLIS3, GLOD4, GLOD5, GLRA3, GLRX, GLRX2, GLRX3,
GLRX5, GLS, GLT8D1, GLT8D2, GLTP, GLUD1, GLUL, GLYATL2, GLYCTK, GM2A, GMCL1, GMDS, GMEB1, GMEB2, GMFB, GMFG, GMIP, GMNN, GMPPA, GMPPB, GMPR, GMPR2, GMPS, GNA11, GNA12,
GNA13, GNA15, GNAI1, GNAI2, GNAI3, GNAL, GNAO1, GNAQ, GNAS, GNAT2, GNB1, GNB1L, GNB2, GNB4, GNB5, GNE, GNG10, GNG2, GNG3, GNG5, GNG7, GNG8, GNGT1, GNGT2, GNL1,
GNL2, GNL3, GNL3L, GNLY, GNPDA1, GNPDA2, GNPNAT1, GNPTAB, GNPTG, GNS, GOLGA1, GOLGA2, GOLGA3, GOLGA7, GOLGA8A, GOLGA8B, GOLGB1, GOLIM4, GOLM2, GOLPH3, GOLPH3L, GOLT1A, GOLT1B, GON4L, GON7,
GOPC, GORAB, GORASP1, GORASP2, GOSR1, GOSR2, GOT1, GOT1L1, GOT2, GP1BA, GP1BB, GP6, GP9, GPALPP1, GPAM, GPANK1, GPAT3, GPAT4, GPATCH11, GPATCH3, GPATCH4, GPATCH8, GPBAR1, GPBP1, GPBP1L1,
GPC2, GPC4, GPC6, GPCPD1, GPD1, GPD2, GPER1, GPHA2, GPHN, GPHRA, GPHRB, GPI, GPKOW, GPLD1, GPN1, GPN3, GPNMB, GPR107, GPR108, GPR132, GPR137, GPR137B, GPR137C, GPR141, GPR146,
GPR148, GPR150, GPR155, GPR156, GPR157, GPR160, GPR161, GPR162, GPR17, GPR171, GPR176, GPR18, GPR180, GPR183, GPR19, GPR32, GPR35, GPR37, GPR4, GPR55, GPR6, GPR62, GPR63, GPR68, GPR84,
GPR85, GPRC5B, GPRC5C, GPRC5D, GPRIN3, GPS1, GPS2, GPSM1, GPSM3, GPT2, GPX1, GPX3, GPX4, GPX5, GPX8, GRAMD1A, GRAMD1B, GRAMD1C, GRAMD2A, GRAMD2B, GRAMD4, GRAP2, GRB10, GRB14, GRB2,
GRB7, GREM1, GREM2, GRHL1, GRHL2, GRHL3, GRID2IP, GRIK1, GRIK3, GRIK5, GRIN2A, GRIN2D, GRIN3B, GRINA, GRIP2, GRIPAP1, GRK1, GRK2, GRK3, GRK4, GRK5, GRK6, GRM7, GRM8, GRN,
GRPEL2, GRSF1, GRWD1, GSAP, GSDMB, GSDMD, GSDME, GSE1, GSK3A, GSK3B, GSKIP, GSN, GSPT1, GSR, GSS, GSTA2, GSTA3, GSTA4, GSTCD, GSTK1, GSTM2, GSTM3, GSTM4, GSTO1, GSTO2,
GSTP1, GSX2, GTF2A1, GTF2A2, GTF2B, GTF2E1, GTF2E2, GTF2F1, GTF2F2, GTF2H1, GTF2H2C, GTF2H4, GTF2I, GTF2IRD1, GTF2IRD2, GTF2IRD2B, GTF3A, GTF3C1, GTF3C2, GTF3C3, GTF3C4, GTF3C5, GTF3C6, GTPBP1, GTPBP10,
GTPBP2, GTPBP3, GTPBP4, GTPBP6, GTPBP8, GTSE1, GUCA1B, GUCD1, GUCY1A1, GUCY2D, GUF1, GUK1, GULP1, GUSB, GVQW3, GXYLT1, GXYLT2, GYG1, GYPA, GYPB, GYPC, GYPE, GYS1, GYS2, GZF1,
GZMA, H1-0, H1-10, H1-3, H1-4, H1-5, H1-8, H2AC11, H2AC12, H2AC14, H2AC18, H2AC20, H2AC21, H2AC25, H2AC4, H2AC6, H2AC7, H2AJ, H2AX, H2AZ1, H2AZ2, H2BC11, H2BC12, H2BC13, H2BC14,
H2BC15, H2BC18, H2BC21, H2BC3, H2BC4, H2BC5, H2BC9, H3-3A, H3-4, H3C1, H4C1, H6PD, HAAO, HABP2, HACD1, HACD2, HACD3, HACE1, HACL1, HACL2, HADHA, HADHB, HAGH, HAGHL, HAMP,
HAPLN2, HAPLN3, HAPLN4, HAPSTR1, HARBI1, HARS1, HARS2, HAS1, HAS3, HAUS1, HAUS2, HAUS4, HAUS5, HAUS7, HAUS8, HAVCR2, HAX1, HBB, HBD, HBEGF, HBG1, HBG2, HBM, HBP1, HBQ1,
HBS1L, HCCS, HCFC1R1, HCFC2, HCK, HCN3, HCRT, HCST, HDAC1, HDAC11, HDAC2, HDAC3, HDAC4, HDAC5, HDAC6, HDAC7, HDAC8, HDAC9, HDDC2, HDGF, HDGFL3, HDHD2, HDHD3, HDHD5, HDLBP,
HEATR1, HEATR4, HEATR5A, HEATR5B, HEATR6, HEBP1, HEBP2, HECA, HECTD1, HECTD2, HECTD3, HECW2, HELB, HELLS, HELQ, HELZ, HELZ2, HEMGN, HEMK1, HEMK2, HEPACAM2, HEPH, HERC1, HERC2, HERC3,
HERC4, HERC5, HERC6, HERPUD1, HERPUD2, HES1, HES2, HES4, HES6, HESX1, HEXA, HEXB, HEXD, HEXIM1, HEXIM2, HEY1, HEY2, HEYL, HFE, HGD, HGFAC, HGS, HGSNAT, HHAT, HHEX,
HHIPL1, HHIPL2, HHLA2, HIBADH, HIBCH, HIC1, HID1, HIF1A, HIF1AN, HIF3A, HIGD1A, HIGD1C, HIGD2A, HIGD2B, HIKESHI, HILPDA, HINFP, HINT1, HINT2, HINT3, HIP1, HIP1R, HIPK1, HIPK3, HIRA,
HIVEP1, HIVEP2, HIVEP3, HJURP, HJV, HK1, HK2, HKDC1, HLA-A, HLA-B, HLA-C, HLA-DMA, HLA-DMB, HLA-DOA, HLA-DPA1, HLA-DPB1, HLA-DQA1, HLA-DRB1, HLA-F, HLCS, HLF, HLTF, HLX, HM13, HMBOX1,
HMBS, HMCES, HMCN1, HMCN2, HMG20A, HMGA1, HMGA2, HMGB1, HMGB2, HMGCR, HMGCS1, HMGN1, HMGN2, HMGN4, HMGN5, HMGXB3, HMGXB4, HMHB1, HMMR, HMOX1, HMOX2, HMSD, HMX3, HNF1A, HNF1B,
HNF4A, HNF4G, HNMT, HNRNPA1, HNRNPA2B1, HNRNPA3, HNRNPAB, HNRNPC, HNRNPD, HNRNPDL, HNRNPF, HNRNPH1, HNRNPH2, HNRNPH3, HNRNPK, HNRNPL, HNRNPLL, HNRNPM, HNRNPR, HNRNPU, HNRNPUL1, HNRNPUL2, HNRNPUL2-BSCL2, HOMER1, HOMER2,
HOMER3, HOMEZ, HOOK1, HOOK2, HOOK3, HOPX, HORMAD2, HOXA1, HOXA11, HOXA3, HOXB1, HOXB13, HOXB2, HOXB3, HOXB4, HOXB5, HOXB6, HOXB7, HOXB9, HOXC10, HOXC4, HOXC5, HOXC9, HOXD1, HOXD3,
HP1BP3, HPCA, HPCAL1, HPDL, HPF1, HPGD, HPN, HPRT1, HPS1, HPS4, HPS5, HPS6, HPSE, HPX, HR, HRAS, HRC, HRCT1, HRH2, HRK, HROB, HS3ST1, HS3ST3A1, HS3ST3B1, HS3ST5,
HSBP1, HSCB, HSD11B1, HSD11B1L, HSD11B2, HSD17B11, HSD17B12, HSD17B14, HSD17B3, HSD17B4, HSD17B6, HSD17B7, HSD3B1, HSD3B7, HSDL1, HSDL2, HSF1, HSF2, HSF2BP, HSF4, HSH2D, HSP90AA1, HSP90AB1, HSP90B1, HSPA13,
HSPA14, HSPA1A, HSPA1B, HSPA1L, HSPA2, HSPA4, HSPA4L, HSPA5, HSPA6, HSPA8, HSPA9, HSPB1, HSPB2, HSPB2-C11orf52, HSPB6, HSPB7, HSPB9, HSPBAP1, HSPBP1, HSPD1, HSPE1, HSPE1-MOB4, HSPG2, HTATIP2, HTATSF1,
HTD2, HTR3A, HTR3C, HTR3E, HTR5A, HTR7, HTRA2, HTRA4, HTT, HUS1, HUS1B, HUWE1, HVCN1, HYAL1, HYAL2, HYAL3, HYCC1, HYCC2, HYI, HYKK, HYLS1, HYOU1, IAH1, IAPP, IARS1,
IBA57, IBTK, ICA1, ICAM1, ICAM2, ICAM4, ICAM5, ICE1, ICE2, ICMT, ID1, ID2, ID3, ID4, IDH1, IDH2, IDH3A, IDH3B, IDI1, IDNK, IDO1, IDO2, IDS, IDUA, IER2,
IER3, IER5, IER5L, IFFO1, IFI16, IFI27, IFI27L1, IFI27L2, IFI30, IFI35, IFI44L, IFI6, IFIH1, IFIT1, IFIT2, IFIT3, IFIT5, IFITM1, IFITM2, IFITM3, IFNAR1, IFNAR2, IFNB1, IFNG, IFNGR1,
IFNGR2, IFNL1, IFNLR1, IFRD1, IFRD2, IFT122, IFT140, IFT172, IFT20, IFT22, IFT25, IFT38, IFT46, IFT52, IFT54, IFT56, IFT57, IFT70B, IFT74, IFT80, IFT88, IFTAP, IGDCC3, IGDCC4, IGF1,
IGF1R, IGF2BP1, IGF2BP2, IGF2BP3, IGF2R, IGFBP3, IGFBP4, IGFBP5, IGFBP6, IGFBP7, IGFL2, IGFL4, IGFLR1, IGHJ1, IGHM, IGHMBP2, IGHV1-24, IGKC, IGKV1D-8, IGKV2D-30, IGLJ5, IGLL1, IGLL5, IGLV1-36, IGLV1-40,
IGLV1-47, IGLV11-55, IGLV3-12, IGLV3-16, IGLV3-19, IGLV3-25, IGLV3-27, IGLV3-9, IGLV4-69, IGLV5-45, IGLV5-48, IGLV6-57, IGLV7-46, IGLV8-61, IGLV9-49, IGSF1, IGSF11, IGSF23, IGSF3, IGSF8, IK, IKBIP, IKBKB, IKBKE, IKBKG,
IKZF1, IKZF2, IKZF3, IKZF4, IKZF5, IL10, IL10RA, IL10RB, IL11RA, IL12A, IL12B, IL12RB1, IL12RB2, IL13RA1, IL15, IL15RA, IL16, IL17B, IL17C, IL17D, IL17RA, IL17RB, IL17RC, IL17RD, IL17RE,
IL18, IL18BP, IL18R1, IL18RAP, IL19, IL1A, IL1R1, IL1R2, IL1RAP, IL1RN, IL20, IL20RA, IL20RB, IL21R, IL22RA2, IL23A, IL23R, IL24, IL25, IL2RB, IL2RG, IL32, IL34, IL36B, IL36R,
IL36RN, IL38, IL3RA, IL40, IL4I1, IL4R, IL5, IL5RA, IL6, IL6R, IL6ST, IL7, IL7R, ILDR1, ILDR2, ILF2, ILF3, ILK, ILKAP, ILRUN, IMMT, IMP3, IMP4, IMPA1, IMPA2,
IMPDH1, IMPDH2, IMPG1, INAFM1, INAFM2, INAVA, ING1, ING2, ING3, ING4, ING5, INHA, INHBA, INHBE, INIP, INKA1, INKA2, INO80, INO80B, INO80B-WBP1, INO80C, INO80D, INO80E, INPP1, INPP4A,
INPP4B, INPP5A, INPP5B, INPP5D, INPP5E, INPP5F, INPP5J, INPP5K, INPPL1, INSC, INSIG1, INSIG2, INSR, INSYN1, INSYN2B, INTS1, INTS10, INTS11, INTS12, INTS13, INTS14, INTS15, INTS2, INTS3, INTS4,
INTS5, INTS6, INTS6L, INTS7, INTS8, INTS9, INTU, INVS, IP6K2, IPCEF1, IPMK, IPO11, IPO13, IPO4, IPO5, IPO7, IPO8, IPO9, IPPK, IQCB1, IQCC, IQCE, IQCH, IQCK, IQCN,
IQGAP2, IQGAP3, IQSEC1, IQSEC2, IQSEC3, IQUB, IRAG1, IRAG2, IRAK1, IRAK2, IRAK3, IRAK4, IREB2, IRF1, IRF2, IRF2BP2, IRF2BPL, IRF3, IRF4, IRF5, IRF6, IRF7, IRF8, IRF9, IRGM,
IRGQ, IRS1, IRS2, IRX3, IRX4, IRX5, ISCA2, ISCU, ISG15, ISG20, ISG20L2, ISL2, ISLR, ISLR2, ISOC1, ISOC2, IST1, ISX, ISY1, ISYNA1, ITCH, ITFG1, ITFG2, ITGA10, ITGA11,
ITGA2B, ITGA3, ITGA4, ITGA5, ITGA7, ITGA9, ITGAL, ITGAM, ITGAV, ITGB1, ITGB1BP1, ITGB1BP2, ITGB2, ITGB3, ITGB3BP, ITGB4, ITGB5, ITGB6, ITGB7, ITGB8, ITIH1, ITIH2, ITIH4, ITM2A, ITM2B,
ITM2C, ITPA, ITPK1, ITPKA, ITPKC, ITPR1, ITPR2, ITPR3, ITPRID2, ITPRIP, ITPRIPL2, ITSN1, ITSN2, IVD, IVL, IVNS1ABP, IWS1, IZUMO1, IZUMO4, JADE1, JADE2, JADE3, JAG1, JAG2, JAGN1,
JAK2, JAK3, JAML, JARID2, JCHAIN, JDP2, JHY, JKAMP, JMJD1C, JMJD4, JMJD6, JMJD8, JMY, JOSD1, JOSD2, JPH2, JPH3, JPH4, JPT1, JPT2, JRK, JRKL, JSRP1, JTB, JUN,
JUNB, JUND, JUP, KALRN, KANK1, KANK2, KANK3, KANSL1, KANSL1L, KANSL2, KANSL3, KANTR, KARS1, KASH5, KAT2A, KAT2B, KAT5, KAT6A, KAT6B, KAT7, KAT8, KATNAL1, KATNAL2, KATNB1, KATNBL1,
KATNIP, KAZALD1, KBTBD2, KBTBD3, KBTBD4, KBTBD6, KBTBD7, KBTBD8, KCNA2, KCNA5, KCNA6, KCNA7, KCNAB1, KCNAB2, KCNB1, KCNC3, KCNC4, KCND1, KCND2, KCNE4, KCNH1, KCNH2, KCNH3, KCNH4, KCNH5,
KCNH8, KCNIP1, KCNIP2, KCNJ10, KCNJ11, KCNJ2, KCNJ4, KCNJ5-AS1, KCNJ6, KCNJ8, KCNJ9, KCNK1, KCNK10, KCNK12, KCNK15, KCNK17, KCNK3, KCNK5, KCNK6, KCNMA1, KCNMB2, KCNMB3, KCNMB4, KCNN1, KCNN3,
KCNN4, KCNQ1, KCNQ2, KCNQ4, KCNQ5, KCNS2, KCNS3, KCNT1, KCNT2, KCP, KCTD1, KCTD10, KCTD11, KCTD12, KCTD13, KCTD14, KCTD15, KCTD17, KCTD19, KCTD2, KCTD20, KCTD21, KCTD3, KCTD4, KCTD5,
KCTD6, KCTD7, KCTD9, KDELR1, KDELR2, KDELR3, KDM1A, KDM1B, KDM2A, KDM2B, KDM3A, KDM4A, KDM4B, KDM4C, KDM4D, KDM5A, KDM5B, KDM5C, KDM6A, KDM6B, KDM7A, KDM8, KDSR, KEAP1, KEL,
KGD4, KHDC1, KHDC4, KHDRBS1, KHDRBS2, KHDRBS3, KHNYN, KHSRP, KIAA0040, KIAA0232, KIAA0319, KIAA0319L, KIAA0586, KIAA0753, KIAA0825, KIAA0930, KIAA1143, KIAA1191, KIAA1217, KIAA1328, KIAA1549L, KIAA1586, KIAA1614, KIAA1671, KIAA2013,
KICS2, KIDINS220, KIF11, KIF13A, KIF13B, KIF14, KIF15, KIF16B, KIF17, KIF18A, KIF18B, KIF19, KIF1B, KIF20A, KIF20B, KIF21A, KIF21B, KIF25, KIF26B, KIF27, KIF2A, KIF2C, KIF3A, KIF3B, KIF5A,
KIF5B, KIF5C, KIF6, KIF7, KIF9, KIFAP3, KIFBP, KIFC1, KIFC2, KIFC3, KIN, KIR3DX1, KIRREL2, KIRREL3, KIZ, KL, KLC1, KLC2, KLC4, KLF10, KLF11, KLF13, KLF16, KLF2, KLF3,
KLF5, KLF6, KLF7, KLHDC1, KLHDC10, KLHDC2, KLHDC3, KLHDC4, KLHDC8A, KLHDC8B, KLHDC9, KLHL12, KLHL14, KLHL17, KLHL18, KLHL2, KLHL20, KLHL21, KLHL22, KLHL23, KLHL24, KLHL26, KLHL27, KLHL28, KLHL29,
KLHL3, KLHL32, KLHL33, KLHL36, KLHL38, KLHL41, KLHL42, KLHL5, KLHL6, KLHL7, KLHL8, KLHL9, KLK1, KLK10, KLK13, KLK2, KLK4, KLK8, KLK9, KLLN, KLRD1, KLRG1, KLRK1, KMO, KMT2A,
KMT2B, KMT2C, KMT2D, KMT2E, KMT5A, KMT5B, KMT5C, KNDC1, KNL1, KNSTRN, KNTC1, KPNA1, KPNA2, KPNA3, KPNA4, KPNA6, KPNB1, KPTN, KRABD1, KRABD2, KRABD3, KRABD5, KRAS, KRCC1, KREMEN2,
KRI1, KRIT1, KRR1, KRT10, KRT10-AS1, KRT12, KRT13, KRT14, KRT15, KRT17, KRT18, KRT19, KRT2, KRT3, KRT36, KRT40, KRT5, KRT6C, KRT7, KRT79, KRT8, KRT80, KRT81, KRT85, KRT86,
KRTAP10-5, KRTAP10-6, KRTAP10-8, KRTAP12-1, KRTAP2-3, KRTAP2-4, KRTAP4-2, KRTAP5-10, KRTCAP2, KRTDAP, KSR1, KSR2, KTI12, KTN1, KYAT1, KYAT3, KYNU, L1CAM, L2HGDH, L3HYPDH, L3MBTL1, L3MBTL2, L3MBTL3, L3MBTL4, LACC1,
LACTB, LACTB2, LAGE3, LAIR1, LAIR2, LALBA, LAMA2, LAMA3, LAMA5, LAMB1, LAMB2, LAMB3, LAMB4, LAMC1, LAMC3, LAMP1, LAMP2, LAMP3, LAMP5, LAMTOR1, LAMTOR2, LAMTOR4, LAMTOR5, LANCL1, LANCL2,
LAP3, LAPTM4A, LAPTM4B, LAPTM5, LARGE1, LARGE2, LARP1, LARP1B, LARP4, LARP7, LARS1, LARS2, LAS1L, LASP1, LAT, LAT2, LATS1, LAX1, LAYN, LBHD1, LBHD2, LBR, LBX2, LCA5L, LCK,
LCLAT1, LCMT1, LCMT2, LCN15, LCN2, LCN6, LCOR, LCORL, LCP1, LCP2, LDAF1, LDAH, LDB1, LDHA, LDHB, LDHC, LDHD, LDLR, LDLRAD2, LDLRAD3, LDLRAD4, LDLRAP1, LEAP2, LEF1, LEFTY1,
LEKR1, LEMD1, LEMD2, LEMD3, LENEP, LENG8, LEO1, LEPR, LEPROT, LETM1, LETM2, LETMD1, LEUTX, LFNG, LGALS1, LGALS12, LGALS2, LGALS3, LGALS3BP, LGALS4, LGALS8, LGALS9C, LGALSL, LGI3, LGI4,
LGMN, LGR4, LGR6, LHFPL2, LHFPL5, LHFPL7, LHPP, LHX1, LHX2, LHX5, LHX6, LHX8, LHX9, LIAS, LIAT1, LIF, LIFR, LIG1, LIG3, LIG4, LILRA1, LILRA2, LILRA4, LILRB1, LILRB2,
LILRB3, LILRB4, LIM2, LIMA1, LIMCH1, LIMD1, LIMD2, LIME1, LIMK1, LIMK2, LIMS1, LIMS2, LIN28B, LIN37, LIN52, LIN54, LIN7B, LIN7C, LIN9, LINC02694, LINC02898, LINC02914, LINC02961, LINC03040, LINC03042,
LINGO1, LINS1, LIPA, LIPC, LIPE, LIPH, LIPT1, LIPT2, LITAF, LIX1L, LLGL2, LLPH, LMAN1, LMAN1L, LMAN2, LMBR1, LMBR1L, LMBRD1, LMBRD2, LMCD1, LMF1, LMF2, LMLN, LMNA, LMNB1,
LMNB2, LMNTD2, LMO1, LMO2, LMO3, LMO4, LMOD1, LMTK2, LNP1, LNPEP, LNPK, LNX1, LNX2, LOC100505841, LOC102723971, LOC112694756, LOC402624, LOC440313, LOC441493, LOC645967, LOC730098, LONP1, LONP2, LONRF1, LOX,
LOXHD1, LOXL1, LOXL2, LOXL3, LPAR1, LPAR5, LPAR6, LPCAT1, LPCAT3, LPCAT4, LPGAT1, LPIN2, LPIN3, LPP, LPXN, LRAT, LRATD1, LRATD2, LRBA, LRCH1, LRCH3, LRCH4, LRFN4, LRG1, LRGUK,
LRIF1, LRIG1, LRIG2, LRIG3, LRIT3, LRMDA, LRP1, LRP10, LRP12, LRP2, LRP2BP, LRP3, LRP4, LRP5, LRP5L, LRP6, LRP8, LRPAP1, LRPPRC, LRR1, LRRC1, LRRC10B, LRRC14, LRRC14B, LRRC20,
LRRC23, LRRC26, LRRC27, LRRC28, LRRC32, LRRC34, LRRC36, LRRC37A3, LRRC37B, LRRC38, LRRC3C, LRRC40, LRRC42, LRRC43, LRRC45, LRRC46, LRRC47, LRRC49, LRRC4B, LRRC4C, LRRC56, LRRC57, LRRC58, LRRC59, LRRC61,
LRRC63, LRRC7, LRRC71, LRRC74B, LRRC8A, LRRC8B, LRRC8C, LRRC8D, LRRC8E, LRRCC1, LRRFIP1, LRRFIP2, LRRIQ1, LRRIQ3, LRRK1, LRRN3, LRRN4, LRRN4CL, LRRTM3, LRSAM1, LRTM1, LRTOMT, LRWD1, LSG1, LSM1,
LSM10, LSM12, LSM14A, LSM14B, LSM2, LSM3, LSM4, LSM5, LSM6, LSM7, LSM8, LSMEM1, LSMEM2, LSP1, LSR, LSS, LST1, LTA, LTA4H, LTAP1, LTB, LTB4R, LTB4R2, LTBP1, LTBP2,
LTBP3, LTBP4, LTBR, LTC4S, LTF, LTN1, LTO1, LTV1, LUC7L, LUC7L2, LUC7L3, LURAP1, LUZP1, LXN, LY6E, LY6G5C, LY6G6C, LY6G6D, LY6G6E, LY6G6F, LY6K, LY75, LY86, LY9, LYAR,
LYG2, LYL1, LYLDT1, LYN, LYPD3, LYPD5, LYPD6B, LYPLA1, LYPLA2, LYPLAL1, LYRM1, LYRM2, LYRM4, LYRM9, LYSMD1, LYSMD2, LYSMD3, LYSMD4, LYST, LYVE1, LYZ, LZIC, LZTFL1, LZTR1, LZTS1,
LZTS2, LZTS3, M1AP, M6PR, MACC1, MACF1, MACIR, MACO1, MACROD1, MACROD2, MACROH2A1, MAD1L1, MAD2L1, MAD2L1BP, MAD2L2, MADCAM1, MADD, MAEL, MAF, MAF1, MAFA, MAFF, MAFG, MAFK, MAG,
MAGEB1, MAGEC1, MAGEC2, MAGED1, MAGED2, MAGEF1, MAGEH1, MAGI1, MAGI3, MAGIX, MAGOH, MAGOHB, MAIP1, MAJIN, MAK, MAK16, MAL2, MALT1, MAMDC4, MAML1, MAML2, MAML3, MAMLD1, MAMSTR, MAN1A1,
MAN1A2, MAN1B1, MAN1C1, MAN2A1, MAN2A2, MAN2B1, MAN2B2, MAN2C1, MANBAL, MANEA, MANEAL, MANF, MANSC1, MANSC4, MAOA, MAP1A, MAP1B, MAP1LC3B, MAP1LC3B2, MAP1S, MAP2K1, MAP2K2, MAP2K3, MAP2K4, MAP2K5,
MAP2K7, MAP3K1, MAP3K10, MAP3K11, MAP3K12, MAP3K13, MAP3K19, MAP3K2, MAP3K20, MAP3K21, MAP3K3, MAP3K4, MAP3K5, MAP3K6, MAP3K7, MAP3K8, MAP3K9, MAP4, MAP4K1, MAP4K2, MAP4K3, MAP4K4, MAP4K5, MAP7, MAP7D1,
MAP7D3, MAP9, MAPDA, MAPK1, MAPK10, MAPK13, MAPK14, MAPK1IP1L, MAPK3, MAPK4, MAPK6, MAPK7, MAPK8, MAPK8IP1, MAPK8IP3, MAPK9, MAPKAP1, MAPKAPK2, MAPKAPK3, MAPKAPK5, MAPKBP1, MAPRE2, MAPRE3, MARCHF1, MARCHF10,
MARCHF2, MARCHF4, MARCHF5, MARCHF6, MARCHF8, MARCHF9, MARCKS, MARCO, MARF1, MARK2, MARK4, MARS1, MARVELD1, MARVELD2, MARVELD3, MASP1, MASP2, MAST1, MAST2, MAST3, MAST4, MASTL, MAT2A, MAT2B, MATCAP2,
MATK, MATN1, MATN2, MATN4, MATR3, MAU2, MAVS, MAX, MAZ, MBD1, MBD2, MBD3, MBD4, MBD5, MBD6, MBLAC1, MBNL1, MBNL2, MBOAT1, MBOAT2, MBOAT7, MBP, MBTD1, MBTPS1, MBTPS2,
MC1R, MC5R, MCAM, MCC, MCCC1, MCCC2, MCCD1, MCEE, MCEMP1, MCF2L, MCF2L2, MCFD2, MCIDAS, MCL1, MCM10, MCM3, MCM3AP, MCM4, MCM5, MCM6, MCM7, MCM8, MCMBP, MCOLN1, MCOLN2,
MCOLN3, MCPH1, MCRIP1, MCRIP2, MCRS1, MCTP1, MCTP2, MCU, MCUB, MCUR1, MDC1, MDFIC, MDGA1, MDH1, MDH2, MDK, MDM2, MDM4, MDN1, MDP1, MDS2, ME1, ME2, ME3, MEA1,
MEAF6, MEAK7, MECOM, MECP2, MECR, MED1, MED10, MED11, MED13, MED13L, MED14, MED15, MED16, MED17, MED18, MED20, MED21, MED22, MED23, MED24, MED25, MED26, MED27, MED28, MED30,
MED31, MED4, MED6, MED8, MED9, MEF2A, MEF2B, MEF2C, MEF2D, MEFV, MEGF11, MEGF6, MEGF8, MEI1, MEIG1, MEIOB, MEIS1, MEIS2, MEIS3, MELK, MELTF, MEMO1, MEN1, MEOX1, MEPCE,
MERTK, MESD, MESP2, MEST, MET, METAP1, METAP1D, METAP2, METRN, METTL1, METTL13, METTL15, METTL16, METTL17, METTL18, METTL21A, METTL23, METTL25, METTL25B, METTL26, METTL2A, METTL2B, METTL3, METTL6, METTL8,
MEX3A, MEX3B, MEX3C, MEX3D, MFAP1, MFAP2, MFAP3, MFAP3L, MFF, MFGE8, MFHAS1, MFN1, MFN2, MFNG, MFRP, MFSD1, MFSD11, MFSD2B, MFSD6, MFSD8, MGA, MGAT1, MGAT2, MGAT3, MGAT4A,
MGAT5, MGAT5B, MGLL, MGME1, MGP, MGRN1, MGST1, MGST2, MGST3, MIA, MIA2, MIA3, MIB1, MIB2, MICAL1, MICAL2, MICAL3, MICALL1, MICALL2, MICB, MICOS10, MICOS10-NBL1, MICOS13, MICU1, MID1,
MID1IP1, MIDEAS, MIDN, MIEF1, MIER1, MIER2, MIER3, MIF, MIF4GD, MIGA1, MIGA2, MIIP, MILR1, MIMS1, MINDY1, MINDY2, MINDY3, MINK1, MINPP1, MIOS, MIOX, MIP, MIPEP, MIPOL1, MIR1915HG,
MIR9-1HG, MIS12, MIS18A, MIS18BP1, MISFA, MISO1, MISP, MISP3, MITD1, MITF, MIX23, MKI67, MKKS, MKLN1, MKNK1, MKNK2, MKRN1, MKRN2, MKRN3, MKS1, MKX, MLEC, MLF2, MLH1, MLH3,
MLKL, MLLT1, MLLT10, MLLT11, MLLT3, MLLT6, MLNR, MLPH, MLST8, MLXIP, MLXIPL, MLYCD, MMAB, MMACHC, MMD, MMD2, MME, MMEL1, MMGT1, MMP10, MMP11, MMP13, MMP14, MMP15, MMP17,
MMP19, MMP23B, MMP24, MMP25, MMP9, MMRN1, MMRN2, MMS19, MMS22L, MMUT, MNAT1, MND1, MNDA, MNS1, MNT, MNX1, MOB1A, MOB1B, MOB3A, MOB3B, MOB3C, MOB4, MOCOS, MOCS1, MOCS2,
MOCS3, MOGAT3, MOGS, MOK, MON1A, MON1B, MON2, MORC2, MORC3, MORC4, MORF4L1, MORF4L2, MORN1, MORN2, MORN5, MOSPD2, MOSPD3, MOV10, MOV10L1, MPC1, MPC2, MPDU1, MPEG1, MPG, MPHOSPH10,
MPHOSPH8, MPHOSPH9, MPI, MPIG6B, MPLKIP, MPND, MPO, MPP1, MPP2, MPP7, MPPE1, MPPED2, MPRIP, MPST, MPV17, MPV17L2, MPZ, MPZL1, MPZL2, MPZL3, MR1, MRAS, MRC1, MRC2, MRE11,
MREG, MRFAP1, MRGBP, MRGPRE, MRGPRF, MRGPRG, MRGPRX2, MRI1, MRM1, MRM2, MRM3, MRNIP, MRO, MROH1, MROH2A, MROH6, MROH7, MROH8, MRPL1, MRPL10, MRPL11, MRPL12, MRPL13, MRPL15, MRPL16,
MRPL17, MRPL18, MRPL19, MRPL2, MRPL20, MRPL21, MRPL22, MRPL24, MRPL27, MRPL28, MRPL3, MRPL30, MRPL32, MRPL33, MRPL34, MRPL35, MRPL36, MRPL37, MRPL38, MRPL39, MRPL4, MRPL40, MRPL41, MRPL42, MRPL44
